centronuclear myopathy 2
Homo sapiens, Rat Genome Database disease ontology annotations

An autosomal recessive centronuclear myopathy that has material basis in homozygous or compound heterozygous mutation in BIN1 on 2q14.3.

Identifier: DOID:0111220
Synonyms: autosomal recessive centronuclear myopathy 2; BIN1-RELATED CONDITION; CNM2
Parent terms: is a autosomal recessive centronuclear myopathy; is a congenital structural myopathy
Evidence codes: IAGP association of genotype and phenotype

Genes annotated directly (3):
- FLNA (filamin A): IAGP from ClinVar PMID:25741868
- CAPN3 (calpain 3): IAGP from ClinVar PMID:18414213
- BIN1 (bridging integrator 1): IAGP from ClinVar; IAGP from OMIM; IAGP from ClinVar PMID:16199547; 8 more
